Rare Diseases GeneRIF Gene Lists
Organism: Homo sapiens
Source: Enrichr
Each entry lists genes associated with a disease.

CECR2, SLC25A18, ATP6V1E1, PIK3CA, CECR7, ADA2 (Cat Eye syndrome)
APP, ABHD12, MAPT, BCL6, ITM2B (Cataract ataxia deafness)
CRYBB2, CRYBB3, RAB18, RAB3GAP2, RAB3GAP1 (Cataract mental retardation hypogonadism)
MAF, ABCA3, CRYGC, MAB21L2, CRYBB1, GJA8, CRYAA (Cataract microcornea syndrome)
CHMP4B, EPHA2, CRYAB, PITX3, CRYAA (Cataract posterior polar 5)
PROC, SELP, SERPINE1, MTHFR, APOH, CRLS1, HLA-DRB4, MTOR (Catastrophic antiphospholipid syndrome)
ARMS2, C4B, GSTM1, CFH, SERPINE1, NR3C2, BEST1 (Central serous chorioretinopathy)
TGFB1, NOTCH3, COL4A1, HTRA1, LTBP1 (Cerebral autosomal recessive arteriopathy with subcortical infarcts and leukoencephalopathy)
IGF2R, KCNC3, SLC22A3, SLC22A2, NKX2-1, SPTBN2, ITPR1 (Cerebral palsy ataxic)
ERCC1, MED25, ERCC4, ERCC2, ERCC6 (Cerebro-oculo-facio-skeletal syndrome)
CRYGD, MAF, MIP, CRYBB2, CTRCT37 (Cerulean cataract)
IL10, TNFSF11, TLR9, CSK, ACKR2, CCR4 (Chancroid)
ACAD9, STEAP4, PUF60, NPPA, NPPB (Charles Bonnet syndrome)
MMP3, TIMP1, TWIST1, NFIA, OTX2, POU5F1, PAX3 (Chiari malformation type 3)
CREBBP, RB1, SERPINC1, BMP1, LRP4, HRAS, DKK1, PAX3 (Chiari malformation type 4)
ABCB4, CDC50A, ABCB1, ABCB11, LAMP2, ATP8B1, NR1H4, ENPP2 (Cholestasis progressive familial intrahepatic 4)
PRRT2, SGCE, PAX9, SCN8A, ADCY5, NKX2-1 (Chorea familial benign)
C1QTNF5, CHM, ADAMTS18, LRPAP1, IMPG2, BEST1 (Chorioretinal atrophy progressive bifocal)
PDGFRB, PDGFRA, NFYC, RAD54L, TAF12, ATP2A3, TP53 (Choroid plexus carcinoma)
GUCY2D, CYP4V2, PRPH2, SPATA7, BBS4 (Choroidal dystrophy central areolar)
MAMDC4, KMT2D, SEC16A, HLA-B, DEL10Q26 (Chromosome 10 monosomy 10q)
NPM1, KIT, KMT2A, MYC, RUNX1 (Chromosome 11q trisomy)
CREBBP, SYCP3, MAPT, DYRK1A, IGF2 (Chromosome 16 trisomy)
ORC6, SLX4, IFT140, FOXF1, FANCA (Chromosome 16 uniparental disomy)
PTPRC, PTPRD, SMAD4, ME2, CTNNA3 (Chromosome 18q deletion syndrome)
DEL1P36, RERE, IRF4, PRDM16, STAT6, PLCH2, TNFRSF14, FCER2 (Chromosome 1p36 deletion syndrome)
EEF1A2, ASXL1, THADA, PPARG, TWIST1, JAK2 (Chromosome 20 trisomy)
TBX1, JAG1, SMARCB1, PBRM1, SMARCA2, NKX2-5, NFKB2, JAK2 (Chromosome 22 trisomy)
SOSTDC1, IKZF1, CYP1B1, MEOX2, GLI3 (Chromosome 7 partial monosomy 7p)
NEK2, KIF14, PIGN, FREM1, JAK2 (Chromosome 9p trisomy)
LMAN1, MCFD2, SEC23B, SAR1A, SAR1B, MTTP, APOA1, APOB (Chylomicron retention disease)
ITGB1, FOXC2, RIT1, FLT4, VEGFC, ITGA9, CBL (Chylothorax congenital)
RASA1, CCBE1, FLT4, TSC2, HRAS, CD44 (Chylous ascites)
PRMT7, ASS1, SLC7A7, SLC25A29, PPARA, ASL, SLC25A13 (Citrullinemia type I)
CKAP2L, KAT6B, KMT2D, TWIST1, SCN1A, EZH2 (Clayton-Smith Donnai syndrome)
DDX59, CPLANE1, TBX22, OFD1, FAM20C, SMC1A (Cleft tongue syndrome)
RHOA, MARCO, RACGAP1, CLTC, RAC1, CDC42 (Clostridium sordellii)
CREB1, EDNRB, STAT3, RPS6KA3, ATM (Coffin-Lowry syndrome)
BMP2, PIK3CA, AKT1, PTEN, BMPR1A (Cohen Hayden syndrome)
COL2A1, IL4, IL4R, SLC11A1, TNF (Collagenopathy type 2 alpha 1)
